Organism: Caenorhabditis elegans
Source: Alliance of Genome Resources disease annotations
Evidence codes: IEA electronic annotation

Associated genes (2):
- T14B4.3 (VWFA domain-containing protein): implicated via orthology, IEA based on ATP6AP2 (Hsa)
- vha-20 (Renin receptor-like C-terminal transmembrane spanning segment domain-containing protein): implicated via orthology, IEA based on ATP6AP2 (Hsa)

Disease: X-linked parkinsonism-spasticity syndrome
A movement disease characterized by slowly progressive development of parkinsonian features and variably penetrant spasticity that has material basis in hemizygous mutation in the ATP6AP2 gene on chromosome Xp11.4.
Identifier: DOID:0112105
Synonyms: X-linked parkinsonism with spasticity; XPDS
Parent terms: is a X-linked recessive disease; is a Parkinsonism
